Set: small thymus
Species: Mus musculus (genes given as human orthologs)
Database: Harmonizome dataset MPO Gene-Phenotype Associations
Description: reduced size of the thymus (Mammalian Phenotype Ontology, MP_0000706)
Link: http://www.informatics.jax.org/searches/Phat.cgi?id=MP:0000706
Set type: phenotype
Association: gene-phenotype associations from phenotyping studies of knockout mice
Measurement: association by various assays depending on phenotype

Genes (206):
ABL1, ADAMTS6, AFF1, AIRE, ALDH1A2, AP2B1, APEX2, ARAF, ARHGAP1, ARHGAP5, ARID5B, ATM, ATMIN, ATR, BAD, BAG3, BAG4, BCL11A, BCL11B, BCL2, BCL6, BRAF, CACNA1A, CACNA2D2, CACNB4,
CACYBP, CARM1, CBFB, CBL, CBX4, CCNB2, CCND3, CD247, CD2AP, CD3E, CD3G, CDK6, CHD7, COL10A1, CRIP3, CTC1, CTSD, CTSV, CUX1, CXCR2, CYCS, CYP11B2, CYP1A1, CYS1, DAB1,
DAD1, DCK, DCLRE1C, DHRS7B, DNASE2, DNMT3B, E2F4, EDNRA, EEF1A2, ELAVL1, ESR1, ETS1, EWSR1, FADS2, FAS, FBLN1, FEN1, FES, FGF10, FGF23, FOXN1, FOXP3, FUS, FZD9, GABPA,
GFI1, GIMAP1-GIMAP5, GLRA1, GNAS, HAX1, HELLS, HOXA1, HOXB9, HR, HTRA2, HYDIN, IKBKG, IKZF1, IL2RB, IL2RG, IL6ST, IL7, IL7R, INPP5D, JAK1, JAK3, JARID2, JMJD6, KAT6A, KDELR1,
KIFAP3, KITLG, KL, KMT2E, LAT, LBR, LCK, LCP2, LIG4, LMNA, LRFN2, LRP2, MAP3K14, MDC1, MDM2, MSI2, NBN, NCAPH2, NCKAP1L, NCOR1, NDST1, NFAT5, NFKB2, NFKBIA, NHEJ1,
NLK, NOTCH3, PARL, PCLAF, PCSK5, PFDN1, PHC1, PIK3CG, PIKFYVE, PKNOX1, PLXND1, PNP, PPM1D, PPP3CB, PRKCH, PRKDC, PTCRA, PTPN2, PTPN6, PTPRC, RAG1, RAG2, RASSF2, RECQL4, RELB,
RHBDF1, RHOH, RIPPLY3, RORA, RORC, RPL22, RPL27A, RRM2B, RUNX1, SATB1, SERPINI2, SGPL1, SLC19A1, SLC46A2, SMAD3, SMAD7, SNAI2, SOCS1, SP3, SP4, SPI1, STK36, STUB1, TACC3, TBX1,
TCF12, TCF3, TCF7, TCIRG1, TDP2, TNF, TNFSF11, TOMM5, TP53, TP53BP1, TPP2, TRAF2, TRAF6, TRAT1, TTC7A, TWIST2, TWSG1, VAV1, VEGFA, WAS, WHRN, WIPF1, WWOX, XRCC4, XRCC5,
XRCC6, ZAP70, ZBTB1, ZEB1, ZFP36, ZMPSTE24
